JUN (Jun proto-oncogene, AP-1 transcription factor subunit)
Homo sapiens, ChEA3, ReMap ChIP-seq library

Content: genes near the strongest ChIP-seq peaks of the factor, merged over experiments

Putative targets (1454):
MIR5188, UBC, DUSP1, KLF6, DLGAP1-AS2, RNU6-927P, NANOS3, DLGAP1-AS1, MIR21, CAPN2, FOSB, RNU6-450P, BHLHE40-AS1, MALAT1, MIR23A, BHLHE40, MIR27A, MIR24-2, CLDN6, THOC6, MIR6088, HCFC1R1, MIDN, TNFRSF12A, CIRBP,
EPHA2, ERCC1, ANXA1, GADD45A, CSRNP1, PLD1, ATP5F1D, BBC3, ZFP36, MIR4530, CLDN9, RN7SKP241, RNU6-1248P, SERPINE1, PLEKHG2, MIR181C, HEXIM1, MIR181D, CBARP, PPM1N, CIRBP-AS1, CCDC9, AMN1, MIR3189, STK40,
MIR3190, TRIB3, LINC00963, ENO1-AS1, GDF15, ENO1, BICDL2, MAFK, H4C2, LINC00656, RNA5SP478, ANXA2, MIR6835, CIC, PLCD3, RNU6-304P, ATP8B1, SMAD3, HMGA1, ACBD4, DDIT4-AS1, H3C2, SLC25A37, VIM, NEAT1,
LRRC25, ZMYND8, LINC01714, DDIT4, RTN2, S100A2, H2AC4, TRIB1, USP3, RNU6-384P, VIM-AS1, S100A10, H4C1, METTL27, FAM174C, IRF2BP2, ENSA, PTP4A2, PTPRH, HEXIM2, MIR612, LINC01303, TAGLN2, PPP1R15B, MIR3188,
JUND, MED29, ID1, PAF1, H3C1, LINC01132, KDM6B, RN7SL734P, RTN4, ERF, ZNF683, SMIM29, FOSL1, RNU1-7P, LINC01354, HM13-AS1, PLAU, AP1S1, RN7SKP249, TNFRSF1A, MIR3193, RN7SL391P, CFAP45, MIR4259, ETS2,
PHLDA3, ESYT1, TMEM212, ZC3H10, H1-1, ODAD1, NRSN2-AS1, IER2, STX10, EMP3, HCG20, TMEM245, MIR6822, ACTN4, MRPS10, NRSN2, DPM2, MIR6728, HS1BP3-IT1, SLC2A1-DT, SLC2A1, ITGB1-DT, RPL41, GSN-AS1, RNU7-124P,
PIP5KL1, PPP1R15A, MCL1, F2RL1, AFF1, VASP, MIR4653, LINC01816, RNA5SP44, LSM10, MYH9, S100A4, SCARB1, MYL6B, S100A3, SACK1C, PLEKHG6, IQCN, GUCA1B, SYT5, ID3, TNFAIP3, VPS37B, MMP25, RN7SL329P,
EHD1, RNU6-15P, ITGB1, H4C5, MYEOV, ADAMTSL4-AS1, PCYT2, LINC01348, SULT2B1, CNN1, BACH1, LINC00184, PLEKHA4, POLD4, LINC00189, MACC1, PSAP, PKM, LINC00886, RN7SL353P, JUNB, MIR661, CDC42EP1, PLAT, MIR1208,
RN7SKP239, MAP3K14, CCDC85B, GASAL1, EPAS1, CXCL8, LIPH, MAFF, SIRT7, MIR192, MIR4492, MIR4505, LDLR, FOXO3, MIR194-2, HSPB1, VGF, ECSIT, C11orf68, CLCF1, MIR3128, MYL6, YWHAG, DRAP1, NPB,
MT-TG, MT-ND3, MT-CO3, GSK3A, MT-TR, MT-ATP6, MT-ATP8, H2BC7, MT-TK, MT-ND4L, MT-CO2, MT-TD, MT-TS1, MT-ND4, H2AC7, INAFM1, EPB41, PARD6B, S100A5, MIR5684, CSNK1D, MT-CO1, MT-TY, MT-TC, MIR6883,
CD55, MT-TN, NAIF1, SLC25A25, MT-TA, MT-TW, VAMP5, FIBP, PER1, PRDX2, H2BC3, UQCRHL, NQO2, LINC01011, MT-TH, MT-ND2, HAPSTR1, MT-TS2, MT-TM, MT-TQ, MT-TL2, PFDN1, MT-TI, MT-ND5, SEMA4A,
TRDMT1, RN7SL600P, TM4SF1, TM4SF1-AS1, MAFG, LINC02489, PDLIM1, RN7SL66P, MILIP, PIM1, H3C4, EPCAM, MT-ND1, ADGRE5, MT-TL1, TMEM270, ZFP36L1, MIR194-2HG, LAMB3, C10orf55, HINT3, KIAA0513, LINC01273, PLA2G6, H4C8,
ATXN1, RN7SL392P, RNU7-107P, MIR6124, LTBP2, TMEM88, C1orf116, LINC01730, CLU, CDC42BPG, HM13, RN7SKP119, ANXA5, MT-RNR2, ARID1A, MT-TV, ACTB, MIR6737, H3C3, RNU4-27P, FRMD8, SOCS3, RN7SL473P, RNASEH2A, CREB3L1,
TXNIP, JUN, MT-ND6, CREB3L4, LINC01970, MT-TE, CRYBG2, MT-CYB, MIR1207, SACK1C-AS1, CEBPB, SH3BGRL3, PFKFB2, AP5S1, SLC39A1, AMPD3, DNAAF3, PPP1R13L, EIF6, S100A6, AP3D1, DOT1L, CEBPB-AS1, POLR1G, MT-RNR1,
MT-TF, PCBP1-AS1, SNORA60, SEMA3B-AS1, RNU6-131P, SEMA3B, JUN-DT, RNU6-560P, UPK2, PRTFDC1, TXNDC2, VAMP2, MIR1293, TMEM44-AS1, ST6GALNAC4, RN7SL466P, TMEM86B, BCL9L, ATF3, MT-TT, RNU4-90P, SLC25A45, CLIP1-AS1, DUSP10, MT-TP,
IER3, ESYT2, RNA5SP443, SNORA71E, ITPRIP, LRRC8A, PPP1R35, RN7SKP155, KYAT1, CDCP1, CRTC2, ALYREF, RNU5B-3P, LINC02900, FTL, CSRP1, MRPL48, TNNI3, NFIL3, MIR3137, RPS16, HMG20B, ERRFI1, LUCAT1, TRIM25,
LTBP4, MIR619, SNHG11, CCRL2, CYB5D1, SUPT5H, ANAPC11, MIR6750, RAP2B, MIR6872, RNU6-993P, MIR6886, LINC01841, HEXB, JTB, MIR6804, RNU6-608P, LEKR1, HDAC5, RN7SL36P, TUBB2A, MFSD12, SMG9, RNF181, MIR6843,
DUSP5, MAD2L1BP, ZNF217, IER3-AS1, PFN1, CLIP2, GLRX5, GTPBP2, XXYLT1-AS2, HROB, SCARNA13, PTK2, MIR4645, ENC1, RN7SL619P, FLOT1, LINC01094, AHNAK, H4C4, SNHG10, BCL3, KCNN4, RAB11FIP1, ENO3, ADM,
FTH1, CTNNAL1, LINC01554, LINC00973, PXN, RN7SL237P, FAM174B, SNORD83B, ZDHHC7, SBK3, SSBP4, H2BC8, TNNT1, ADORA2B, PCIF1, KRT18, MIR7846, H2AC8, HES1, HJV, TNFRSF1B, SPAG7, MBNL1-AS1, IL1R1, SLC6A9,
MBNL2, TAF10, CMBL, IER5, MNT, JOSD1, RNF217-AS1, KRT8, INTS1, FCRLB, KRT19, CDKN1A, RNF217, RNU1-108P, SNORD83A, MYL12B, ELP5, CTDNEP1, VCL, CTSB, RNU7-38P, MIR6784, TNFRSF10B, CLIC1, PANDAR,
LINC01960, ITPRIPL2, TRAK1, ARHGEF19-AS1, GREP1, BFSP1, MSH5, GABARAP, RAB13, RN7SL236P, MSH5-SAPCD1, C9, RPS10P7, RNU1-133P, CCDC88B, MIR6749, HSP90AB1, LSMEM2, GAPLINC, PDE4A, KRT80, LINC01460, SLC27A1, LETM2, MIR7155,
BCYRN1, MIR6864, RHOF, PHF23, FCHSD1, DYNLT4, SHISA4, HSPA5, SACK1A, DDAH2, FLNA, LYPLA2, HSPG2, BCL10, SBK2, LITAF, DSTN, GARIN4, BTBD19, NR1D1, DAPK3, MIR6865, LIMK1, TFPI, LINC01204,
NES, TPP1, PUSL1, NIBAN2, SERTAD1, LINC01089, ADGRF3, ANO6, ACAP3, PPFIA3, IRAK2, CDC37, C19orf73, RELL2, ADAM9, HDAC3, GTPBP1, TM2D2, NTRAS, RN7SL688P, SETD1B, DCUN1D3, TUFT1, TUBA4A, UBE2H,
DNAJB2, ERI2, PEDS1, PEDS1-UBE2V1, TUSC2, MIR6727, MAP1LC3B2, MIR4257, LYRM1, PA2G4, RNU6-919P, MDS2, HPCAL1, ZNF77, PLEKHG4, FLNB, PLTP, EMD, MANCR, SDC4, HYAL2, KLF9, P2RX4, HBP1, NAPSA,
TRIP6, CAMK2G, TP53INP2, ZC3H4, BAX, ISG15, ADAMTSL4, MIR6875, SPACDR, MARCHF2, DVL2, PLK3, LEPR, EEIG1, LINC00173, LEPROT, DUSP12, ELOF1, RAB11B, SAE1, CBX4, ZNF627, MIR6747, ENKUR, RAB11B-AS1,
MIR554, ABHD8, EFNA2, LINC02874, LINC00592, USP39, HES4, RASSF1-AS1, FHL3, DDA1, SLC1A5, CTSW, TMSB4X, MED18, RN7SL215P, SNORD118, MIR4999, TMEM150A, KRT15, MAP7D1, RNU6-968P, TCP11L2, MIR3194, ILK, ZCWPW1,
PMAIP1, FAM131A, RNU2-15P, RN7SL833P, LMNA, HES7, SMOX, RRP8, TRAPPC3, RHOC, SNORD43, LINC01977, MEPCE, IFRD2, RHBDF1, MPG, SERPINB6, CREB3L2, LINC02288, IFI35, C5AR1, LTBR, DBN1, DDX47, SERPINB1,
NAA80, HYAL3, RNU7-181P, MYL12A, LINC02525, CLCN6, BEST1, SP1, UPP1, ATG2A, AKR1D1, ARAP3, TONSL, RN7SL862P, PPP2R5B, MIR8085, PPP1R3C, PGS1, CLIP1, LINC02901, RN7SL126P, SIAH2-AS1, CYB561, TECR, PITHD1,
ABLIM1, MIR637, ELOA-AS1, MTHFR, CTRC, SERPIND1, RN7SL39P, MEX3A, RPS27, RPL27, MIR4470, SIAH2, SNX27, ZFTRAF1, HYAL1, LINC01151, RNU6-1281P, MARCHF9, MIR6076, ZBTB7B, PIGU, ASPH, CDK4, ARHGAP12, NFKBIA,
GALE, CKAP4, LITATS1, ZC3H12A, LINC02104, UTP11, KIFC2, FOSL2, ZBTB38, FSCN1, NSD3, CDC25C, EEF1G, RNU1-52P, ERI1, TPCN1, DRC10, G0S2, TNFAIP1, RPL3, LINC02205, TMEM184A, SELPLG, NXNL1, SPRED2,
IFT20, TXN2, GIPC1, DHRS3, ZNF335, PGPEP1, STAM, MIR1181, MIR5194, SRRT, TMEM107, RAD23A, FGFBP3, IQGAP1, RNU6-756P, KLHL38, RN7SKP11, MIR6802, GPRC5A, PDLIM7, ZFPM2-AS1, STAM-DT, H2BC11, H2AC11, PROC,
ABHD2, LSM4, ERGIC1, C11orf91, RNU6-1093P, LINC01655, ANKRD33B, PNPLA2, MIR4647, ANXA4, LINC01768, CYP27B1, TBC1D17, RN7SL444P, CARD19, ANO8, MIR29B1, GTPBP3, KCNC3, ATP1A1, HNRNPF, LINC00880, RNA5SP449, LINC01762, NUMBL,
SNORD66, DIAPH1, LENEP, CLDN7, RSPH9, EEF1AKMT3, SMAD7, AAK1, FBXO32, DYNC1H1, SERTAD3, HKDC1, RNVU1-34, MIDEAS, C10orf95, RNU7-186P, H2BC15, SNHG16, MMP24OS, SNAI1, SNORD1C, RAB6A, MRTFA, LIN7B, SNORD1B,
NKIRAS1, PTOV1-AS2, SNORD1A, MEF2D, TGFBR2, SLC25A11, BCAR1, H2AC15, RASSF1, AP2S1, PYCR1, IGF2R, RN7SL190P, PNKP, SNORD3J, RNU7-85P, NR1D2, DENND4B, METTL1, HRC, H4C9, LINC02577, SNHG17, ZMYND10-AS1, MICAL2,
AKT1S1, RNU6-148P, NFATC2, RNU6-403P, LINC02265, GLI1, NDST1, EHF, NDST1-AS1, MIR6732, SLC20A1, TLCD1, RNF167, C10orf95-AS1, CYGB, SLC6A6, CCDC26, B4GALT5, SH2B3, NME1, NEK8, FAM184A, NME1-NME2, MIR4749, MCFD2,
SHC4, TRABD2A, GPX4, INTS11, ABALON, CCN1, DDX60L, CPTP, CLIC4, H4C12, AP3M2, MAP3K2, NAGLU, SAT1, MIR29A, LY6G6C, ATG9B, DCP2, CARINH, KCTD20, PTOV1-AS1, PXT1, PLAUR, ITGA5, ADAM17,
NBEAL2, ASXL1, TSC22D2, DNAH17, MIR330, ALOXE3, LINC01635, TCEANC, PTOV1, ITPKC, VAPA, ABCB8, SCNN1A, LIF-AS1, RNU6-147P, CRACR2B, POLR2E, MIR4761, PRDX5, TRMT112, SNORD114-22, PPP2R2D, SNORD37, SNORD114-23, MIR6515,
GADD45GIP1, RPL10, PTTG1IP, SLC16A5, MIR6726, H2BC12, JRK, TBC1D22B, RNU6-510P, TPM4, H1-2, SNORD114-24, CARD10, FLAD1, SNORD114-21, PIGV, H2AC12, SNORA52, TMSB10, SCAF1, EML2-AS1, MIR5191, SNORD4B, ARHGDIA, GIPC3,
SSC5D, MIR3175, SNORD42A, SNORD114-25, SNORA71D, PEAR1, COQ8B, MGAT4B, TULP2, TEAD1, SF3A3, LGALS3, SLC35B2, CYRIB, NEURL2, TMEM217, ORAI1, CALR, MIR3143, SNORD114-26, VAT1, SNORD114-20, SHB, CFAP58-DT, TUT1,
MTHFD2L, FHOD1, PKIG, MYO18B, ZNF48, PIDD1, SLC9A1, RN7SL341P, RNU6-195P, SNORD4A, SQSTM1, RND2, SYS1, DDAH1, LINC02015, RPLP2, RPS6KA4, SNORD114-27, NOS3, ISG20, SLC3A2, SPMIP3, CFAP58, LINC01855, CTSA,
RRAS, ZP3, TONSL-AS1, COMMD7, SNHG1, LY6K, NAT14, WBP2, LINC00339, AGAP2, RN7SKP193, RNU5D-1, RN7SL709P, PANX1, CDC42, FAM53C, MIR146B, PC, LINC01819, SNORD25, SMS, MAP2K3, TRPM4, H3C6, SNORD114-28,
ITGB3, PSCA, RICTOR, PHACTR4, SNORD26, STRN3, CALM2, ZFP36L2, MIR6787, MPIG6B, CSF1, CUEDC2, RNU6-339P, CAVIN1, DCTN2, RN7SL706P, RNU6-850P, LINC02454, SNORD27, ABCC2, PPM1J, RNU6-796P, LINC01270, RAB31, GADD45B,
INHBE, RNU6-758P, SNORA14A, MIR4420, RN7SL513P, SNORD28, SNORD42B, SARAF, ARMC7, SARS1, RNF208, MIR6510, SLC43A3, SPATA25, MIR4258, DHRS13, BCL2L1, USP12-AS2, RNU6-454P, CKS1B, RNU5F-1, H4C11, RANGAP1, SNORD114-29, SHC1,
EGLN3-AS1, NUCB1, NUP153, MMP25-AS1, SYS1-DBNDD2, PRX, ATG14, CYSRT1, LINC01126, MSL1, USP12, USP36, STX1A, VAMP8, GGCX, CHD2, ARHGAP18, NAT16, TMEM14EP, BCL7B, SNORD30, MIR6803, ST6GALNAC6, PITPNM2-AS1, WDR82,
GPR137, EEF2, RNU7-94P, SEC14L5, SOX12, MIR4648, LINC00974, MIR145, RPL23A, MIR6893, YWHAQ, LAPTM5, EML2, GLYCTK, MYOF, LINC01890, AP4S1, CD151, PIEZO1, SLC16A3, SLC7A11, NOXA1, NR1H2, RNU6-1324P, SLC29A1,
DLG5-AS1, SNORD22, IZUMO1, EXD3, DAND5, SH3BP5, DLG5, PPP1R14B, ELK3, AMIGO2, PRICKLE4, C12orf76, TMOD1, MIR324, SHKBP1, RASIP1, EEF1E1-BLOC1S5, EML3, XIRP1, SUB1, EEF1E1, VTRNA1-1, PRR19, HMGN4, RHOB,
TRIM56, STX3, TFE3, FAAP20, JADE2, LINC01154, TGFBI, KIF5A, TRAF4, ANXA3, IRF2BPL, MIR4284, LUADT1, RNF224, RPL24, MKNK2, PCED1B, LINC01485, PRR29, B3GAT3, CAP1, FARSA, LINC00111, SCYL1, PYGB,
TAS1R3, ASIC3, ANKRD33B-AS1, VTRNA1-2, AKIRIN2, RAB34, PLCB3, PRR29-AS1, POLR3GL, B4GALT1-AS1, MRFAP1L1, CCDC12, LY6G6D, LINC01888, EDN2, ROM1, SPATA2L, ANKRD34A, TRIM47, SNORD114-30, ENTPD8, COL1A1, B4GALT1, TRIM41, TMEM221,
MYL11, ZNF526, MIR4638, RARA, SNORD114-19, PMEPA1, RNU4-2, EFHC1, ELF3-AS1, AGRN, DEDD2, SDF2L1, NKILA, LSMEM1, SBF2, TTC7A, FUT1, MTA2, MIR4692, FOXH1, FURIN, LINC01992, FGF21, IGFLR1, SMCHD1,
PSENEN, U2AF1L4, LINC00862, RIN1, CGN, LY6G6E, KCNH2, GRIN3B, RNU6-548P, TMEM120B, RALGAPB, CSNK2B, FLOT2, RN7SL541P, TBC1D10B, RNU6-742P, SLC1A4, SYNJ2-IT1, NOP53, SNORD114-18, SAPCD1, RNU4-1, MIR301B, CAV1, RBCK1,
EIF4G1, RNA5SP236, ZSWIM1, SLC68A1, CD7, F11R, BACH2, FAM20B, RPEL1, MAPK8IP3, IRF1, LAMA5, NABP1, LINC02028, GYS1, E2F2, EFEMP2, MIR130B, RNU5E-6P, VDAC2, GPANK1, ABHD16A, LY6G6F, SGMS1-AS1, RUVBL2,
PRICKLE2-AS3, ABLIM3, EPS15, STAT5B, ZNF512B, LINC00870, SSH1, AEN, PRKCZ-AS1, C6orf132, RNA5SP444, TENT5B, MDM4, FRS3, SMCO1, COQ5, SNORD114-31, RNU6-2, MYADML2, TMEM259, ZNF628, RNF19B, PTPRB, RNU7-195P, BLOC1S4,
TGM2, PPP1R16A, SLC12A9-AS1, MIR143, COL16A1, MIR4750, MORN3, MIR639, H2BC14, ZNF653, H2AC14, MFSD1, TSFM, SGMS1, TUBG2, SLC4A2, SLC34A3, RNF10, WHR1, RN7SKP69, ARID3B, TBC1D7, MRPL34, YOD1, UBE2V1,
DNAJB1, R3HDM4, LINC01843, FKBP2, ADAMTS14, WDR18, MIR4646, IGF2BP2, MBD6, TOMM6, GLS, IER5L, SNORD114-17, IRF3, TNS4, LAMA3, KISS1R, CDK5, LINC01778, ZMYND10, RNU6-340P, MYMX, P4HB, BCL2L12, DDIT3,
PRR7-AS1, MIR153-1, LINC00316, CHMP1B-AS1, CDC14A, RARRES1, FARSA-AS1, DXO, TMEM143, NSMCE1, PLEK2, ILRUN, RNA5SP124, ZMIZ1-AS1, WEE1, SNORA71C, POLDIP2, TRNP1, SWSAP1, AHCYL1, VMA12, PLPPR2, IRF2BP1, ROPN1L, HSD17B1,
LIN37, TBL2, CA11, SAPCD1-AS1, PPP2CA, LRP11, SYNGR4, KRT7, PYGL, C2orf68, ZMIZ1, IBA57, TRBV30, TNIP1, CCDC57, PRCD, PPL, TPT1-AS1, TLE6, TPT1, PAFAH1B3, BEST4, RN7SL395P, DLG4, IBA57-DT,
TSPAN31, GBE1, TRMO, ICAM5, CD109, KCTD14, ITGB6, ARID3A, DDC-AS1, RDUR, RNU4-47P, MIR3661, TMEM205, NDRG4, C6orf47, ZNF34, CXCL2, ZBTB11, AREG, LINC00677, SNORA70, SLC25A25-AS1, IGSF9, MARK3, CARHSP1,
RAB3D, CHMP1B, H2BC10, MIR6730, ZC3H7B, UFSP1, RNU6-1238P, RNU6-761P, SEPTIN1, SNORD114-16, RNU7-45P, ESRRA, ACP2, RNU4-25P, FAM110D, BRMS1, UBE2O, AANAT, GAPVD1, RAB10, ICAM4, LY6G5B, S100P, TNFAIP2, SERINC3,
UPB1, CNKSR3, ACSL3, CEACAM16
